Organism: Homo sapiens
Source: GenCC gene-disease validity submissions

Genes (1):
- LIPA: definitive (autosomal recessive, ClinGen) PMID:8617513 PMID:9700186; definitive (autosomal recessive, Natera)

Disease: lysosomal acid lipase deficiency
Identifier: MONDO:0800449
